Cogwheel Rigidity
Homo sapiens, DisGeNET, curated associations

UMLS: C0151564
Class: Sign or Symptom

Associated genes (5):
- CYP2D6 (cytochrome P450 family 2 subfamily D member 6 (gene/pseudogene)): score 0.30; CTD; 1 papers
- GCH1 (GTP cyclohydrolase 1): score 0.30; CTD; 1 papers
- NPY (neuropeptide Y): score 0.30; CTD; 1 papers
- NTS (neurotensin): score 0.30; CTD; 1 papers
- PDE8B (phosphodiesterase 8B): score 0.30; CTD; 1 papers
